# abnormal Wolffian duct connection

Organism: Mus musculus
Source: Mouse Genome Informatics, Mammalian Phenotype annotations of single-gene genotypes

aberrant attachment or incomplete connection of the transient embryonic drainage tubes of the embryonic kidney (mesonephric tubules) to the cloaca

Genes whose perturbation gives this phenotype (7):
- B9d2 (B9 protein domain 2): B9d2<tm1a(EUCOMM)Wtsi>/B9d2<tm1a(EUCOMM)Wtsi>
- Sh3pxd2a (SH3 and PX domains 2A): Sh3pxd2a<tm1b(EUCOMM)Wtsi>/Sh3pxd2a<tm1b(EUCOMM)Wtsi>
- Mybphl (myosin binding protein H-like): Mybphl<tm1b(KOMP)Wtsi>/Mybphl<tm1b(KOMP)Wtsi>
- Ltap1 (lipid transport auxiliary protein 1): 4933434E20Rik<tm1a(EUCOMM)Wtsi>/4933434E20Rik<tm1a(EUCOMM)Wtsi>
- Dbn1 (drebrin 1): Dbn1<tm1b(KOMP)Wtsi>/Dbn1<tm1b(KOMP)Wtsi>
- Lhfpl2 (lipoma HMGIC fusion partner-like 2): Lhfpl2<vgim>/Lhfpl2<vgim> PMID:26964900
- Polb (polymerase (DNA directed), beta): Polb<tm1a(KOMP)Wtsi>/Polb<tm1a(KOMP)Wtsi>

Identifier: MP:0014017
Parent terms: is a abnormal Wolffian duct morphology
